Organism: Caenorhabditis elegans
Source: WormBase development annotations

Genes expressed at this stage: WBPaper00040986 (46):
sdz-38 tbx-8 egl-27 nhr-25 hlh-26 nhr-57 end-3 attf-2 sma-9 lin-13 tbx-37 cnd-1 F38C2.7 med-2 aptf-4 hmg-1.2 hsp-3 sea-1 ref-1 hmg-11 tbx-38 hlh-1 mml-1 sdz-28 pha-4
glp-1 lsy-27 eor-1 skr-8 pal-1 tbx-11 nhr-2 dve-1 his-72 mep-1 die-1 hnd-1 F16B12.6 ZK185.1 sdc-2 B0310.2 ceh-36 pes-1 tbx-35 tps-2 ceh-32

Life stage: 128 min post first-cleavage Ce
The time period encompassing the 128th minute post first cleavage at 20 Centigrade with respect to Sulston's lineage tree.
Identifier: WBls:0000239
Parent terms: is a occurrent; is a C. elegans life stage occurring during gastrulation; part of gastrulating embryo Ce
